ZNF681 (zinc finger protein 681)
Homo sapiens, ChEA3, ARCHS4 co-expression library

Content: the 300 genes whose expression follows the factor's most closely across public RNA-seq samples

Co-expressed genes (300):
ZBTB8B FAM221A HCAR1 NUCB1 ZNF713 TCF23 SDF4 OR7D2 ZNF793 ZNF850 SZRD1 TSLIG3C NFE2L1 NANOG P4HB CA5A DAND5 SEC61A1 ZNF675 SKA1 ZNF431 U2AF2 ZNF716 GANAB RAB5C
ZNF665 ATXN7L3 NPFFR1 MGAT4B ZBTB8A MORN3 ZNF626 TRIM73 ZNF891 MRPS17P1 MOGS ZNF556 TAOK2 CHMP4B RAB1B ZNF8 INPPL1 ZNF506 GEMIN6 GLB1L3 PKD1L2 MYH9 HDLBP RAB35 ISY1-RAB43
UPF1 IZUMO2 ZNF273 PPP1R9B TMEM266 FLII GTF2IRD2 ZNF320 APH1A CHPF2 AP4S1 GRINA ZNF99 MINK1 ZBTB3 ZNF90 BAG6 TLN1 OLA1P3 TMEM259 ZNF674 ZNF774 TMEM105 PRKCSH NELFB
MCF2L2 ATP6V0A2 PLXNB2 EIF4E GNB2 LAMP1 EIF4G1 KIR3DX1 SMG5 LASP1 BLTP2 NMNAT1 PSPN GNB1 CENPB CENPK CIC ZNF43 USP5 WDR1 NOP9 CYP27C1 MPV17L ADGRD2 TPD52L2
ATP1A4 ARHGDIA PRR19 DNAJC5 CAPNS1 YKT6 LRRC57 TMEM213 NACC1 PPP5D1P CDC42BPB TERB1 LRRC59 MFN2 AKT1 DVL1 SBF1 CLUH TRAF7 SNRNP70 XPNPEP3 ZNF100 PRKACA PKM KIF6
SCAF1 TLCD2 PRRC2A ZNF738 ZDHHC5 INF2 ZNF486 PDCD6IPP2 MYO1C DMC1 PRPF19 CRIPTO3 PCDHA9 CATSPERG ARF3 PPP6R1 SH3BP5L BCAS4 CEACAM22P FAM227A CTBP2 RPS6KA5 PLEKHM2 STMND1 ZNF382
P2RX5-TAX1BP3 RNFT2 PCBD2 PNPLA6 PDE4C ZNF826P HDGF INTS1 MRPL42 NIBAN2 NEURL4 CSNK1G2 CCDC90B ACBD7 ZNF785 RPS6KA4 CFAP92 C5AR2 PCDHA4 EHBP1L1 KDM5C ACTN4 CLPTM1 MGAT4C ZNF383
NOMO2 ANAPC2 ARFGAP1 TFE3 ZNF554 SLC39A7 ZNF85 ZNF829 GYG2P1 PCDHB1 ANKRD52 NUGGC ZNF726 ZNF814 OGFR FBRS PTPA ZNF813 PACSIN2 NDST1 ZNF557 TMC2 RRBP1 BSG SEPTIN9
FAM168B PTGES3L CATIP MOGAT3 FBXO48 SPC25 ACADVL SPATA6L SLC4A2 ZFP42 IRAK1BP1 ADAM15 FLNA CCDC122 ZBTB7B PPP1R12C MAP3K15 ZNF566 ATP1A1 ESRRA LINC02210 CCNB3P1 ANXA6 ERF UQCRHL
FOXL2NB PCNX3 PES1 ZNF70 IDO2 SLC26A8 ELOCP33 CNR2 ANXA11 SLC36A2 CCDC150 HNRNPL ZNF724 PTGR2 TCEANC2 HERC2P8 TBC1D9B IPO5P1 GALR1 PLEKHD1 CTDNEP1 PGBD4 ACIN1 TSPAN10 LYRM4
CLCN7 ACTN1 LYPD5 HERC2P5 LRP10 SLC12A4 PCDHGA6 KCTD19 CANT1 FER1L5 ZFP14 HNRNPUL2-BSCL2 CNOT12 USP19 AP2M1 PSMD3 SCRIB RHBG SH2D3A HTN1 RER1 PAAF1 XKR4 TMPRSS11BNL SLC35E3
HELLS ATN1 ZNF843 F2RL3 USHBP1 SLC52A1 LHFPL5 MTND4P30 TMED9 SUPT6H ZNF208 ZKSCAN3 LCTL COX18 ARHGEF11 LRRD1 GTF2IP7 TOGARAM2 SBNO2 SCYL1 ZNF865 LRRC36 EEF2 CAPN1 PTPN23
